# carbon utilization

Organism: Arabidopsis thaliana
Source: Gene Ontology annotations
Aspect: biological process
Evidence codes: IEA electronic annotation; IMP mutant phenotype

A series of processes that forms an integrated mechanism by which a cell or an organism detects the depletion of primary carbon sources and then activates genes to scavenge the last traces of the primary carbon source and to transport and metabolize alternative carbon sources such as carbon dioxide or carbonic acid. The utilization process begins when the cell or organism detects carbon levels, includes the activation of genes whose products detect, transport or metabolize carbon-containing substances, and ends when carbon is incorporated into the cell or organism's metabolism.

Genes annotated directly (2):
- AT3G49720 (uncharacterized protein): involved in, IMP PMID:27208234; IEA
- CGR3 (uncharacterized protein): involved in, IMP PMID:27208234; IEA

Genes annotated directly: involved in, IEA (6):
BCA4 BCA6 BCA3 CA1 CA2 BCA5

Identifier: GO:0015976
Synonyms: carbon utilization by utilization of organic compounds; heterotrophy
Parent terms: is a response to nutrient levels
